GO term: mammary gland duct morphogenesis
Species: Sus scrofa
Database: Gene Ontology annotations
Description: The process in which anatomical structures of the mammary ducts are generated and organized. Mammary ducts are epithelial tubes that transport milk.
Identifier: GO:0060603
Parent terms: is a epithelial tube morphogenesis; part of mammary gland morphogenesis; part of mammary gland epithelium development
Child terms with annotated genes: branching involved in mammary gland duct morphogenesis (1)
Aspect: biological process
Evidence codes: IEA electronic annotation

Genes annotated directly (2):
- SCRIB (scribble planar cell polarity protein): involved in, IEA
- PERP (p53 apoptosis effector related to PMP22): involved in, IEA

Further genes annotated to more specific terms (1):
- EPHA2 (EPH receptor A2)
